CDC-like kinase 3 (CLK3)
Therapeutic Target Database, literature-reported target

Gene: CLK3
Synonyms: Dual specificity protein kinase CLK3
Class: Kinase
EC number: EC 2.7.12.1
Function: Phosphorylates serine- and arginine-rich (SR) proteins of the spliceosomal complex. May be a constituent of a network of regulatory mechanisms that enable SR proteins to control RNA splicing and can cause redistribution of SR proteins from speckles to a diffuse nucleoplasmic distribution. Phosphorylates SRSF1 and SRSF3. Regulates the alternative splicing of tissue factor (F3) pre-mRNA in endothelial cells. Dual specificity kinase acting on both serine/threonine and tyrosine-containing substrates.

Drugs by highest clinical status
Investigative: KH-CB19 (inhibitor); leucettine L41 (inhibitor)
